Organism: Homo sapiens
Source: Enrichr library Reactome 2022
Set type: genes taking part in a curated pathway
Resource: https://reactome.org/download-data

Genes (163):
ACAD9 ACO2 ADHFE1 ATP5F1A ATP5F1B ATP5F1C ATP5F1D ATP5F1E ATP5MC1 ATP5MC2 ATP5MC3 ATP5ME ATP5MF ATP5MG ATP5PB ATP5PD ATP5PF ATP5PO BSG CCNI COA1 COQ10A COQ10B COX14 COX16
COX18 COX19 COX20 COX4I1 COX5A COX5B COX6A1 COX6B1 COX6C COX7A2L COX7B COX7C COX8A CS CYCS D2HGDH DLAT DLST DMAC2L ECSIT ETFA ETFB ETFDH FAHD1 GLO1
GSTZ1 HAGH IDH2 IDH3A IDH3B IDH3G L2HGDH LDHA LDHAL6A LDHAL6B LDHB LDHC LDHD LDLR LRPPRC MDH2 MPC1 MPC2 NDUFA1 NDUFA10 NDUFA11 NDUFA12 NDUFA13 NDUFA2 NDUFA3
NDUFA5 NDUFA6 NDUFA7 NDUFA8 NDUFA9 NDUFAB1 NDUFAF1 NDUFAF2 NDUFAF3 NDUFAF4 NDUFAF5 NDUFAF6 NDUFAF7 NDUFB1 NDUFB10 NDUFB11 NDUFB2 NDUFB3 NDUFB4 NDUFB5 NDUFB6 NDUFB7 NDUFB8 NDUFB9 NDUFC1
NDUFC2 NDUFS1 NDUFS2 NDUFS3 NDUFS4 NDUFS5 NDUFS6 NDUFS7 NDUFS8 NDUFV1 NDUFV2 NDUFV3 NNT NUBPL OGDH PCDHB11 PCDHB16 PCDHGA5 PDHA1 PDHA2 PDHB PDHX PDK2 PDK3 PDK4
PDP2 PDPK1 PDPR PLPP6 PM20D1 PPARD RXRA SCO1 SCO2 SDHA SDHB SDHD SLC16A1 SLC16A3 SLC16A8 SLC25A14 SLC25A27 SUCLA2 SUCLG1 SUCLG2 SURF1 TACO1 TIMMDC1 TMEM126B TMEM186
TRAP1 UCP1 UCP2 UCP3 UQCR10 UQCR11 UQCRB UQCRC1 UQCRC2 UQCRFS1 UQCRH UQCRQ VDAC1

Gene list: Citric Acid (TCA) Cycle And Respiratory Electron Transport R-HSA-1428517
